Gene set: dTDP
Species: Homo sapiens
Database: Harmonizome dataset HMDB Metabolites of Enzymes
Description: A thymidine phosphate having a diphosphate group at the 5'-position. (Chemical Entities of Biological Interest Ontology, CHEBI_18075)
Link: http://www.hmdb.ca/metabolites/HMDB01274
Set type: metabolite
Association: protein-metabolite associations by manual literature curation
Measurement: association by literature curation

Genes (25):
- ENTPD8 (ectonucleoside triphosphate diphosphohydrolase 8)
- CANT1 (calcium activated nucleotidase 1)
- ENTPD4 (ectonucleoside triphosphate diphosphohydrolase 4)
- ENTPD5 (ectonucleoside triphosphate diphosphohydrolase 5)
- NME2 (NME/NM23 nucleoside diphosphate kinase 2)
- NME6 (NME/NM23 nucleoside diphosphate kinase 6)
- NUDT17 (nudix hydrolase 17)
- NUDT15 (nudix hydrolase 15)
- ENTPD1 (ectonucleoside triphosphate diphosphohydrolase 1)
- NME4 (NME/NM23 nucleoside diphosphate kinase 4)
- NME1 (NME/NM23 nucleoside diphosphate kinase 1)
- NME5 (NME/NM23 family member 5)
- NME3 (NME/NM23 nucleoside diphosphate kinase 3)
- NUDT8 (nudix hydrolase 8)
- UCK1 (uridine-cytidine kinase 1)
- NME2P1 (NME2 pseudogene 1)
- NUDT18 (nudix hydrolase 18)
- PNPT1 (polyribonucleotide nucleotidyltransferase 1)
- ENTPD6 (ectonucleoside triphosphate diphosphohydrolase 6)
- UCK2 (uridine-cytidine kinase 2)
- NME7 (NME/NM23 family member 7)
- ENTPD3 (ectonucleoside triphosphate diphosphohydrolase 3)
- TGDS (TDP-glucose 4,6-dehydratase)
- UCKL1 (uridine-cytidine kinase 1 like 1)
- DTYMK (deoxythymidylate kinase)
